Regulon: WRKY6 binding targets
Species: Arabidopsis thaliana
Database: Plant Cistrome DAP-seq (O'Malley et al. 2016)
Family: WRKY
Product: WRKY family transcription factor
GEO sample: GSM1925727
Assay: DAP-seq on PCR-amplified, unmethylated leaf genomic DNA
Peaks: 5323
Target rule: peak summit from 1,000 bp upstream to 200 bp downstream of the gene start

Genes with a peak near their start (1933):
2A6, 5PTase12, A/N-InvD, AAE18, AAO3, AAP6, AAT1, ABA2, ABCB11, ABCB12, ABCB17, ABCB24, ABCC11, ABCG24, ABCG28, ABCG41, ABCG42, ABCI12, ABR1, ACA1, ACA2, ACBP4, ACLA-1, ACLA-3, ACT11,
ADT1, AFO, AGB1, AGL66, AGL81, AGL91, AGL97, AGP11, AGP6, AHP5, AIR12, ALAAT2, ALG10, ALPHA DOX2, ALPHA-VPE, AMY2, ANN5, AOC3, AP3, APM1, APO3, APR3, APRL7, APTX, ARF1,
ARF3, ARF8, ARFA1E, ARI12, ARPC1A, ASB1, ASG7, At17.1, AT1G01100, AT1G01440, AT1G01448, AT1G01660, AT1G01980, AT1G01990, AT1G02360, AT1G02405, AT1G02410, AT1G02475, AT1G02490, AT1G02610, AT1G02620, AT1G02810, AT1G03030, AT1G03370, AT1G03400,
AT1G04171, AT1G04390, AT1G04420, AT1G04500, AT1G04501, AT1G04555, AT1G04645, AT1G04990, AT1G05020, AT1G05085, AT1G05220, AT1G05450, AT1G05575, AT1G05675, AT1G05700, AT1G05894, AT1G06135, AT1G06137, AT1G06170, AT1G06330, AT1G06700, AT1G06720, AT1G06730, AT1G06840, AT1G06923,
AT1G07160, AT1G07170, AT1G07175, AT1G07473, AT1G07476, AT1G07700, AT1G08210, AT1G09195, AT1G09410, AT1G09645, AT1G10040, AT1G10050, AT1G10180, AT1G10490, AT1G10745, AT1G10900, AT1G11200, AT1G11300, AT1G11370, AT1G11730, AT1G11785, AT1G11925, AT1G12030, AT1G12100, AT1G12211,
AT1G12380, AT1G12451, AT1G12760, AT1G13000, AT1G13010, AT1G13310, AT1G13480, AT1G13485, AT1G13550, AT1G13680, AT1G14688, AT1G14990, AT1G15030, AT1G15400, AT1G15410, AT1G15450, AT1G15530, AT1G15540, AT1G15670, AT1G15890, AT1G16100, AT1G16670, AT1G16930, AT1G17010, AT1G17160,
AT1G17230, AT1G17270, AT1G17450, AT1G17600, AT1G17610, AT1G17640, AT1G17850, AT1G17860, AT1G18382, AT1G18485, AT1G18850, AT1G19240, AT1G19380, AT1G20120, AT1G20380, AT1G20515, AT1G21070, AT1G21280, AT1G21520, AT1G21928, AT1G21960, AT1G22200, AT1G22550, AT1G22651, AT1G22810,
AT1G23330, AT1G23510, AT1G23710, AT1G23830, AT1G23840, AT1G24010, AT1G24145, AT1G24440, AT1G24485, AT1G26100, AT1G26380, AT1G26470, AT1G26640, AT1G26650, AT1G26930, AT1G27020, AT1G27050, AT1G27060, AT1G27180, AT1G27330, AT1G27695, AT1G27820, AT1G27900, AT1G28250, AT1G28830,
AT1G28840, AT1G29357, AT1G29670, AT1G29740, AT1G29980, AT1G30020, AT1G30580, AT1G30600, AT1G30720, AT1G30730, AT1G30780, AT1G30925, AT1G31220, AT1G31850, AT1G32720, AT1G33475, AT1G33590, AT1G33610, AT1G33710, AT1G33930, AT1G34320, AT1G34470, AT1G35340, AT1G35537, AT1G35610,
AT1G36970, AT1G43680, AT1G44740, AT1G45229, AT1G45238, AT1G45240, AT1G45242, AT1G45244, AT1G47400, AT1G48200, AT1G48220, AT1G48280, AT1G48490, AT1G48640, AT1G49000, AT1G49032, AT1G49290, AT1G49490, AT1G49790, AT1G49800, AT1G49870, AT1G50180, AT1G50740, AT1G51370, AT1G51405,
AT1G51645, AT1G51670, AT1G51790, AT1G51805, AT1G51850, AT1G51860, AT1G52000, AT1G52050, AT1G52200, AT1G52900, AT1G53110, AT1G53163, AT1G53350, AT1G53635, AT1G53710, AT1G54230, AT1G54355, AT1G54445, AT1G54700, AT1G55045, AT1G55240, AT1G55830, AT1G55928, AT1G55980, AT1G56060,
AT1G56120, AT1G56180, AT1G56460, AT1G56540, AT1G56610, AT1G58060, AT1G58070, AT1G58225, AT1G59570, AT1G59865, AT1G59910, AT1G60420, AT1G60783, AT1G60830, AT1G60900, AT1G60970, AT1G61370, AT1G61400, AT1G61420, AT1G61475, AT1G61480, AT1G62050, AT1G62250, AT1G62270, AT1G63230,
AT1G63660, AT1G63740, AT1G63820, AT1G63830, AT1G64385, AT1G64583, AT1G64910, AT1G65481, AT1G65483, AT1G65486, AT1G65500, AT1G65690, AT1G65845, AT1G65850, AT1G66530, AT1G66780, AT1G66910, AT1G67060, AT1G67340, AT1G67540, AT1G67620, AT1G67635, AT1G67800, AT1G67910, AT1G67920,
AT1G67930, AT1G68650, AT1G68680, AT1G68872, AT1G69050, AT1G69160, AT1G69550, AT1G69660, AT1G69790, AT1G69980, AT1G70420, AT1G70810, AT1G70949, AT1G71080, AT1G71530, AT1G71691, AT1G71730, AT1G71740, AT1G72060, AT1G72110, AT1G72120, AT1G72125, AT1G72141, AT1G72290, AT1G72855,
AT1G72860, AT1G72870, AT1G73655, AT1G73740, AT1G73875, AT1G73885, AT1G74300, AT1G74360, AT1G74440, AT1G74448, AT1G74610, AT1G74620, AT1G74680, AT1G74750, AT1G74770, AT1G74780, AT1G74790, AT1G74840, AT1G74870, AT1G75163, AT1G75710, AT1G76070, AT1G76120, AT1G76440, AT1G76450,
AT1G76610, AT1G76640, AT1G76670, AT1G76780, AT1G77290, AT1G77650, AT1G77655, AT1G77810, AT1G77815, AT1G78190, AT1G78780, AT1G80450, AT1G80530, AT2G01010, AT2G01020, AT2G01021, AT2G01023, AT2G01560, AT2G02103, AT2G02620, AT2G03020, AT2G03821, AT2G03955, AT2G04500, AT2G04690,
AT2G04740, AT2G04860, AT2G05140, AT2G05752, AT2G05755, AT2G05910, AT2G06025, AT2G06090, AT2G06095, AT2G07180, AT2G08986, AT2G10931, AT2G12290, AT2G13665, AT2G13760, AT2G13770, AT2G14255, AT2G14635, AT2G14878, AT2G15170, AT2G15340, AT2G15555, AT2G15780, AT2G16530, AT2G16586,
AT2G17043, AT2G17525, AT2G18110, AT2G18162, AT2G18540, AT2G20110, AT2G20350, AT2G20830, AT2G20835, AT2G21230, AT2G21850, AT2G22230, AT2G22650, AT2G23200, AT2G23321, AT2G23450, AT2G23520, AT2G24130, AT2G24600, AT2G24620, AT2G25355, AT2G25605, AT2G25870, AT2G26240, AT2G26380,
AT2G27320, AT2G27590, AT2G28390, AT2G28990, AT2G29065, AT2G29790, AT2G29995, AT2G30000, AT2G30220, AT2G31018, AT2G31345, AT2G31730, AT2G31800, AT2G31810, AT2G31990, AT2G32030, AT2G32170, AT2G32220, AT2G32295, AT2G32520, AT2G32600, AT2G33170, AT2G33350, AT2G33780, AT2G33847,
AT2G33850, AT2G33930, AT2G33940, AT2G34330, AT2G34510, AT2G34670, AT2G34930, AT2G34950, AT2G35208, AT2G35380, AT2G35382, AT2G35384, AT2G35387, AT2G35390, AT2G35410, AT2G35910, AT2G36255, AT2G36260, AT2G36440, AT2G36885, AT2G36895, AT2G36950, AT2G37440, AT2G37670, AT2G37800,
AT2G37820, AT2G37880, AT2G37975, AT2G38550, AT2G38870, AT2G39040, AT2G39170, AT2G39210, AT2G39415, AT2G39420, AT2G39500, AT2G39518, AT2G39530, AT2G39580, AT2G39640, AT2G39860, AT2G39980, AT2G40010, AT2G40020, AT2G40113, AT2G40600, AT2G40765, AT2G40920, AT2G40995, AT2G41178,
AT2G41550, AT2G41640, AT2G41750, AT2G42020, AT2G42060, AT2G42110, AT2G42170, AT2G43140, AT2G43610, AT2G43620, AT2G43630, AT2G43690, AT2G43890, AT2G44220, AT2G44770, AT2G45040, AT2G45406, AT2G45620, AT2G45730, AT2G45850, AT2G46150, AT2G46493, AT2G46735, AT2G46915, AT2G47200,
AT2G47210, AT2G47380, AT2G47680, AT2G47690, AT2G47820, AT3G01327, AT3G01400, AT3G01513, AT3G01820, AT3G01830, AT3G01880, AT3G01920, AT3G01961, AT3G02010, AT3G02250, AT3G02590, AT3G02630, AT3G02790, AT3G03000, AT3G03680, AT3G03790, AT3G03845, AT3G03920, AT3G04220, AT3G04250,
AT3G04300, AT3G04350, AT3G04721, AT3G04854, AT3G04970, AT3G05350, AT3G06520, AT3G06630, AT3G07030, AT3G07200, AT3G07510, AT3G07580, AT3G07590, AT3G08600, AT3G09000, AT3G09030, AT3G09040, AT3G09050, AT3G09960, AT3G10020, AT3G10195, AT3G10200, AT3G10250, AT3G10720, AT3G11395,
AT3G11420, AT3G11640, AT3G11825, AT3G12040, AT3G12100, AT3G12900, AT3G12950, AT3G13030, AT3G13226, AT3G13335, AT3G13437, AT3G13440, AT3G13500, AT3G13525, AT3G13594, AT3G13662, AT3G13800, AT3G13880, AT3G14030, AT3G14140, AT3G14470, AT3G14740, AT3G15250, AT3G15251, AT3G15357,
AT3G15518, AT3G15710, AT3G15800, AT3G16175, AT3G16300, AT3G16565, AT3G16700, AT3G17120, AT3G17140, AT3G17150, AT3G17270, AT3G17770, AT3G17780, AT3G17850, AT3G18450, AT3G18560, AT3G18580, AT3G18620, AT3G18790, AT3G18930, AT3G19010, AT3G19020, AT3G19300, AT3G19310, AT3G19630,
AT3G19810, AT3G20160, AT3G20360, AT3G20430, AT3G20510, AT3G20640, AT3G21130, AT3G21340, AT3G21351, AT3G21620, AT3G21650, AT3G21960, AT3G22030, AT3G22060, AT3G22180, AT3G22250, AT3G22430, AT3G22530, AT3G23160, AT3G23320, AT3G24065, AT3G24332, AT3G24360, AT3G24600, AT3G24929,
AT3G25990, AT3G26080, AT3G26115, AT3G26910, AT3G27090, AT3G27110, AT3G27150, AT3G27325, AT3G27400, AT3G27416, AT3G27420, AT3G27600, AT3G27845, AT3G27930, AT3G28480, AT3G28550, AT3G28570, AT3G28600, AT3G28630, AT3G29000, AT3G29010, AT3G29033, AT3G29785, AT3G30390, AT3G33187,
AT3G41761, AT3G42550, AT3G42970, AT3G43291, AT3G44180, AT3G44230, AT3G44326, AT3G44700, AT3G44800, AT3G45180, AT3G45420, AT3G45440, AT3G45525, AT3G45638, AT3G45670, AT3G45790, AT3G46110, AT3G46140, AT3G46190, AT3G46280, AT3G46340, AT3G46700, AT3G46850, AT3G46990, AT3G47000,
AT3G47090, AT3G47100, AT3G47110, AT3G47543, AT3G47550, AT3G47670, AT3G47830, AT3G48080, AT3G48205, AT3G48237, AT3G48240, AT3G48410, AT3G48420, AT3G48440, AT3G48600, AT3G48710, AT3G49200, AT3G49370, AT3G49400, AT3G49410, AT3G49610, AT3G50130, AT3G50210, AT3G50650, AT3G50845,
AT3G50860, AT3G51210, AT3G51330, AT3G51340, AT3G51350, AT3G51360, AT3G51440, AT3G51450, AT3G52170, AT3G52500, AT3G52520, AT3G53170, AT3G53600, AT3G53810, AT3G54520, AT3G54740, AT3G55410, AT3G55550, AT3G55672, AT3G55700, AT3G55735, AT3G55780, AT3G55790, AT3G55840, AT3G57460,
AT3G57480, AT3G57540, AT3G57640, AT3G57700, AT3G57730, AT3G57790, AT3G58200, AT3G58520, AT3G58600, AT3G58610, AT3G58720, AT3G58770, AT3G58910, AT3G59695, AT3G59800, AT3G60370, AT3G60770, AT3G60780, AT3G61010, AT3G61113, AT3G61545, AT3G61800, AT3G62000, AT3G62080, AT3G62200,
AT3G62220, AT3G62510, AT3G62840, AT3G62850, AT3G62988, AT3G63050, AT3G63070, AT3G63290, AT3G63360, AT3G63380, AT3G63400, AT4G00005, AT4G00200, AT4G00580, AT4G00810, AT4G00905, AT4G01735, AT4G01740, AT4G01860, AT4G01960, AT4G02210, AT4G02250, AT4G02405, AT4G02410, AT4G02650,
AT4G02660, AT4G03460, AT4G03565, AT4G03965, AT4G04480, AT4G04650, AT4G07820, AT4G07990, AT4G08360, AT4G08370, AT4G08555, AT4G08691, AT4G08850, AT4G09130, AT4G09360, AT4G10050, AT4G10170, AT4G10220, AT4G10465, AT4G10730, AT4G11000, AT4G11216, AT4G11270, AT4G11450, AT4G11521,
AT4G11630, AT4G11790, AT4G11900, AT4G11930, AT4G11950, AT4G13110, AT4G13220, AT4G13330, AT4G13550, AT4G14145, AT4G14370, AT4G14815, AT4G14819, AT4G15053, AT4G15070, AT4G15150, AT4G15563, AT4G16162, AT4G16195, AT4G16355, AT4G16710, AT4G16840, AT4G16960, AT4G17280, AT4G17590,
AT4G17700, AT4G17998, AT4G18000, AT4G18900, AT4G19220, AT4G19970, AT4G20000, AT4G20080, AT4G20100, AT4G20770, AT4G20920, AT4G20930, AT4G21720, AT4G22030, AT4G22530, AT4G22640, AT4G22650, AT4G22840, AT4G22850, AT4G22980, AT4G23460, AT4G23470, AT4G23610, AT4G23720, AT4G23860,
AT4G23970, AT4G24050, AT4G24090, AT4G24130, AT4G24160, AT4G24290, AT4G24300, AT4G24310, AT4G24644, AT4G24780, AT4G25030, AT4G25390, AT4G25580, AT4G25870, AT4G25920, AT4G26380, AT4G26480, AT4G26770, AT4G26940, AT4G27120, AT4G27620, AT4G27640, AT4G27657, AT4G27852, AT4G28162,
AT4G28170, AT4G28703, AT4G28706, AT4G29260, AT4G29780, AT4G30030, AT4G30640, AT4G31460, AT4G31760, AT4G31930, AT4G32000, AT4G32140, AT4G32360, AT4G32630, AT4G32870, AT4G32970, AT4G33060, AT4G33100, AT4G33560, AT4G33820, AT4G33910, AT4G33985, AT4G34150, AT4G34170, AT4G34180,
AT4G34420, AT4G34550, AT4G34880, AT4G36140, AT4G36150, AT4G36197, AT4G36210, AT4G36500, AT4G36660, AT4G36945, AT4G36960, AT4G37710, AT4G38350, AT4G38820, AT4G39170, AT4G39230, AT4G39235, AT4G39580, AT4G39630, AT4G39820, AT4G39830, AT4G40011, AT4G40020, AT5G01130, AT5G01350,
AT5G01570, AT5G01670, AT5G01710, AT5G01712, AT5G01970, AT5G01980, AT5G02670, AT5G02680, AT5G03370, AT5G03380, AT5G03390, AT5G03495, AT5G03905, AT5G04070, AT5G04730, AT5G05190, AT5G05330, AT5G05430, AT5G06120, AT5G06125, AT5G06480, AT5G06660, AT5G06990, AT5G08310, AT5G09630,
AT5G10150, AT5G10340, AT5G10530, AT5G10540, AT5G10605, AT5G10690, AT5G10695, AT5G10820, AT5G10830, AT5G10890, AT5G11070, AT5G11250, AT5G11325, AT5G11360, AT5G11560, AT5G11970, AT5G12060, AT5G12090, AT5G12300, AT5G12340, AT5G13210, AT5G13890, AT5G13940, AT5G13950, AT5G13970,
AT5G14020, AT5G14030, AT5G14210, AT5G14230, AT5G14495, AT5G14530, AT5G14700, AT5G14710, AT5G14990, AT5G15050, AT5G15260, AT5G15265, AT5G15550, AT5G16170, AT5G16870, AT5G16880, AT5G17110, AT5G18210, AT5G18360, AT5G18500, AT5G18661, AT5G18920, AT5G19210, AT5G19300, AT5G19390,
AT5G19670, AT5G20181, AT5G22490, AT5G22680, AT5G22690, AT5G23170, AT5G23340, AT5G23520, AT5G23989, AT5G24040, AT5G24080, AT5G24240, AT5G24610, AT5G25040, AT5G25050, AT5G25080, AT5G25170, AT5G25320, AT5G25422, AT5G25440, AT5G25450, AT5G25470, AT5G25920, AT5G25930, AT5G26180,
AT5G27490, AT5G27495, AT5G27760, AT5G28295, AT5G28310, AT5G28320, AT5G28630, AT5G28660, AT5G28830, AT5G29054, AT5G29210, AT5G32450, AT5G35732, AT5G35735, AT5G35950, AT5G36925, AT5G36930, AT5G37000, AT5G37230, AT5G37240, AT5G37480, AT5G38210, AT5G38212, AT5G38250, AT5G38270,
AT5G38440, AT5G38900, AT5G38905, AT5G38910, AT5G38990, AT5G39000, AT5G39020, AT5G39365, AT5G39370, AT5G39430, AT5G39450, AT5G39580, AT5G39581, AT5G39770, AT5G40590, AT5G40595, AT5G40690, AT5G40800, AT5G40960, AT5G40970, AT5G40980, AT5G40981, AT5G41100, AT5G41170, AT5G41740,
AT5G42330, AT5G42420, AT5G42440, AT5G42740, AT5G43100, AT5G43175, AT5G43755, AT5G43960, AT5G44065, AT5G44090, AT5G44350, AT5G44400, AT5G44470, AT5G44575, AT5G44582, AT5G44585, AT5G44910, AT5G44920, AT5G45240, AT5G45660, AT5G45780, AT5G46260, AT5G46325, AT5G46510, AT5G46650,
AT5G46871, AT5G46915, AT5G46920, AT5G46950, AT5G47380, AT5G47600, AT5G47740, AT5G47860, AT5G48605, AT5G48657, AT5G48770, AT5G48780, AT5G49525, AT5G49555, AT5G51160, AT5G51180, AT5G51270, AT5G51300, AT5G51340, AT5G51590, AT5G51730, AT5G51800, AT5G52270, AT5G52370, AT5G52800,
AT5G52810, AT5G53030, AT5G53050, AT5G53110, AT5G53486, AT5G54370, AT5G54480, AT5G54720, AT5G54760, AT5G54860, AT5G55055, AT5G55060, AT5G55100, AT5G55131, AT5G55132, AT5G55350, AT5G55460, AT5G55600, AT5G55610, AT5G56075, AT5G56260, AT5G56452, AT5G56570, AT5G56610, AT5G56770,
AT5G56960, AT5G57000, AT5G57230, AT5G57960, AT5G58660, AT5G58720, AT5G59170, AT5G59410, AT5G59450, AT5G59540, AT5G59600, AT5G59662, AT5G59670, AT5G59680, AT5G59790, AT5G59945, AT5G59990, AT5G60000, AT5G60010, AT5G60022, AT5G60190, AT5G60250, AT5G60320, AT5G60530, AT5G60570,
AT5G60720, AT5G60750, AT5G61180, AT5G61540, AT5G62140, AT5G62260, AT5G62370, AT5G62420, AT5G62440, AT5G62460, AT5G62770, AT5G63168, AT5G63195, AT5G63200, AT5G63340, AT5G63900, AT5G64190, AT5G64540, AT5G64541, AT5G64590, AT5G64830, AT5G64950, AT5G65166, AT5G65260, AT5G65490,
AT5G65495, AT5G65920, AT5G66390, AT5G66480, AT5G66490, AT5G66910, AT5G67000, AT5G67010, AT5G67020, AT5G67220, AT5G67410, AT5G67411, AT5MAT, ATAUX2-11, ATB' GAMMA, ATG2, ATG6, ATGA2OX1, ATHAL3B, ATHM2, ATL15, ATL3, ATMND1, ATPMEPCRC, ATR2,
ATSAC1B, ATSYTF, AUG1, AXR4, B73, BAK1, BAM7, BAP2, BASS2, BBX32, BFN1, BHLH100, bHLH39, BIA1, BIO1, BPEp, BRIZ1, BSK5, BSK7, BSL1, BXL3, bZIP2, CAD1, CAD6, CAF1b,
Cand6, CARA, CARB, CAT8, CAX4, CAX5, CBL6, CBL7, CBP60G, CCoAOMT1, CCR1, CCR4, CCX4, CDI, CEF, CERK1, CHI, CID5, CINV1, CK1, ckl4, CKL6, CLE6, CLPP5, CLT1,
CLV1, CNBT1, CNGC11, CNGC17, CNGC3, CNGC8, CNX5, COX19-2, CPK7, cPT1, CR4, CRCK3, CRK10, CRK11, CRK13, CRK14, CRK15, CRK2, CRK23, CRK26, CRK3, CRK31, CRK34, CRK41, CRK5,
CRK6, CRR22, CRR6, CS26, CSLB01, CSLB03, CSN5A, CSN6B, CTEXP, CTF2A, CW9, CXE13, CYCA2;3, CYCA2;4, CYCB2;4, CYCD3;3, CYP59, CYP705A2, CYP705A20, CYP71B21, CYP71B7, CYP76C2, CYP76C7, CYP78A8, CYP81D1,
CYP81D3, CYP81D7, CYP81D8, CYP81K1, CYP82C3, CYP82C4, CYP96A15, CYP96A5, CYSC1, D-CDES, DABB1, DAF1, DER2.1, DIN10, DIN2, DIP2, DLAH, DMP1, DRB3, DREB2C, DRIP1, DUF6, ECA2, ECHIA, EDA3,
EDA39, EDA6, EDA8, EDL3, EER4, EIF4B1, ELF4-L4, ELF5A-3, EM1, emb1211, emb1513, EMB2279, emb2739, EMB2744, emb2746, EMB2757, EMB2766, EMB3123, EMB3137, EMB3147, ENGase85A, ENODL5, ENODL9, ENP, EP3,
EPC1, EPF1, ERF14, ERF53, ERF9, ERO1, ERO2, ERS, ESP, EXLA3, EXO70B2, EXO70C2, EXO70F1, EXO70H2, EXPA14, EXPB1, FBW2, FCLY, FDM1, FEY, FH4, FH8, FHY3, FIM1, FKF1,
FQR1, FRK1, FRS4, FRU, G18F, G6PD4, GA2OX4, GAMMA-H2AX, GASA4, GATA16, GAUT6, GCS1, GER2, GGPS4, GH9B16, GH9B17, GLR2.5, GLR3.3, GOS11, GPAT1, GPCR, GRF7, GRP19, GRP2B, GSA1,
GSO1, GSO2, GSTF7, GSTL1, GSTU22, GSTU28, HA11, HA4, HAC4, HAE, HAOX1, HAT3, HB17, HB24, HB26, HB4, HBP5, HCC1, HDG1, HEMA2, hemb2, HEMG2, HINT4, HKT1, HLECRK,
HMGB4, HMGB5, HO4, HOS3-1, HRB1, HRS1, HSF A4A, HSL1, HVA22J, IAA2, IBS1, IDD1, IIL1, ILL3, ILR2, INT4, IOS1, iPGAM2, IQD18, IQD24, IRT1, IRX1, IRX14-L, IRX15-L, IWS1,
J3, JAX1, Kin3, KIPK, KT1, KU70, LAC10, LAC17, LACS4, LAG13, LARP6a, LBD26, LBD35, LCR12, LCR21, LCR24, LCR29, LCR36, LCR39, LCR41, LCR43, LCR6, LCR9, LCV3, LDOX,
LEA14, LECRKA4.1, LECRKA4.3, LHT7, LigB, LIP1, LOG5, LOL2, LOV1, LPA1, LPPepsilon1, LPPepsilon2, LSF1, LUH, LUT1, LUT2, LYK5, LYM1, LYM2, MAF5, MAP1B, MAP65-2, MAP70-2, MC7, MED6,
MEE38, MEE39, MEF3, MEK1, MES14, MGT9, MIPS1, MIR166e, MIR168b, MIR169h, MIR393a, MIR426, MIR447a, MIR780, MIR829, MIR840, MIR870, MKK2, MKS1, MLO12, MLO14, MLO2, MMD1, MO1, MPK11,
MPK17, MPK2, MPK3, MRPL11, MS2, MSRB2, MTM2, MTP11, MTPA2, MUB4, MUR3, MVD1, MYB10, MYB108, MYB120, MYB2, MYB41, NAC016, NAC032, NAC044, NAC052, NAC094, NAC102, NAK, NCBP,
NDL2, NDT1, Nek7, NHL8, NHO1, NiaP, NIG, NIP3;1, NIP4;2, NodGS, NPL41, NPR4, NPY5, NRPB10, NRPB12, NRPB3, NS1, NSL1, NTMC2T4, NUC-L2, NUDT5, OASA2, OBE1, OCT6, OEP7,
OFP4, OGG1, OLI2, OPT1, ORP1A, ORP3C, OTP80, OTP86, OTP87, OVA5, OWL1, PA200, PAO4, PAP1, PAP9, PAPP2C, PAPS2, PARG2, PAT1, PBL1, PCAP1, PCB2, PCS2, PDE312, PDE334,
PDF1, PDF2.1, PDIL1-2, PDV2, PDX2, pEARLI4, PEN2, PEN3, PER4, PER64, PERK9, PES2, PEX11A, PEX11D, PFD6, PGLP2, PGR5-LIKE A, PHP, PHS1, PHT1;9, PHT4;3, PIP5K3, PIRL2, PLC9, PLDBETA1,
PMP22, PNP-A, PnsL2, PnsL4, POLA2, Pol{lambda}, PP2-A5, PP2-B13, PP2-B14, PP2-B6, PP2C5, PP5.2, PPD5, PPI2, PPX2, PR4, PRA1.A3, PRA1.G2, PRD3, PROPEP3, PROT2, PRP4, PSAD-2, PSD1, PSK1,
PSK3, PSK6, PSY1, PSY1R, PTAC3, PTI1-4, PUB12, PUB29, PUB54, PUM13, PUM19, PUM23, PUM25, PUP18, PWP2, PYD2, PYRB, QSOX1, RABA1b, RABA1e, RABA4a, RABA5a, RAD51, RALFL27, RAP2.7,
RAPTOR2, RBL6, RDR1, RFI2, RGXT2, RHD3, RHS19, RIN13, RIN4, RK3, RKD3, RKD4, RKP, RLK1, RLP15, RLP2, RLP22, RLP30, RLP38, RLP46, RLP5, RLP52, ROC2, ROPGEF1, ROPGEF4,
ROPGEF6, RPA, RPL12-C, RPL24A, RPM1, RPS2, RRS1, RS31, RTFL11, RTFL4, RTL1, RTL2, S1P, S6K2, SAG24, SAP10, SAUR21, SCPL19, SCPL45, scpl46, SCRL21, SCRL5, SD2-5, SDH1-2, SDH2-3,
SDH7, SDR5, SEC, SEF, SEN2, SEP1, SERK5, SIB2, SK32, sks9, SLP1, SLY2, SmD3, SMP1, SNAP33, SNOR37-2, SOBIR1, SOFL1, SOG1, SOL1, SPI, SPL, SPL1, SPL12, SPT1,
SRF2, ST4C, STN7, STOP1, STP1, STT3A, SUB1, SUFE2, SUVH4, SUVR1, SUVR2, SWI3A, SWI3C, SYP111, SYP112, SYP121, SYP122, SYP32, SYP73, SZF1, TAF4B, TAG1, TBL15, TBL2, TBL30,
TBL45, TCP20, TEJ, TET13, TFIIS, THH1, THO7, TI1, TLP1, TMKL1, TOC1, TOM22-I, TOM22-V, TOP1BETA, TOP3A, TPP, TPPC, TRM10, TRX2, TRX5, TRY, TSPO, TT12, TT2, TTA1,
TTL4, TYRDC, U2.2, UBC33, UBP11, UBP1B, UBP2, UCC2, UCH3, UCP3, UGT72B3, UGT73B2, UGT84A1, UGT84A4, ULI3, UMAMIT15, UPS1, URE, UVR8, UXS3, VAD1, VAMP725, VAP27-1, VCL1, VHA-E3,
VIP5, VMA10, VPS26A, VSR4, VSR5, VSR6, VTC5, WAK2, WAKL2, WAKL4, WAKL5, WAKL6, WRKY25, WRKY29, WRKY30, WRKY33, WRKY35, WRKY47, WRKY50, WRKY55, WRKY57, WRKY8, XBAT31, XBAT34, XLG2,
XRCC4, XTH12, XTH13, YDA, YLS8, ZAC, ZAR1, ZWI
